Disease: dyskeratosis congenita
Species: Danio rerio
Database: Alliance of Genome Resources disease annotations
Description: A skin disease characterized by cutaneous pigmentation, premature graying, dystrophy of the nails, leukoplakia of the oral mucosa, continuous lacrimation due to atresia of the lacrimal ducts, often thrombocytopenia, anemia, testicular atrophy in the male carriers and predisposition to cancer.
Identifier: DOID:2729
Parent terms: is a digenic disease; is a Skin Abnormalities; is a Genetic Skin Diseases
Child terms with annotated genes: digenic dyskeratosis congenita (1); Autosomal Dominant Dyskeratosis Congenita (4); Autosomal Recessive Dyskeratosis Congenita (5)
Evidence codes: IEA electronic annotation; TAS traceable author statement

Associated genes (10):
- dclre1b (DNA cross-link repair 1B): implicated via orthology, IEA based on DCLRE1B (Hsa)
- ten1 (TEN1 subunit of CST complex): implicated via orthology, IEA based on Ten1 (Mmu)
- wrap53 (WD repeat containing, antisense to TP53): implicated via orthology, IEA based on WRAP53 (Hsa)
- linc-tr: implicated, TAS (zf3578) PMID:34353901; TAS PMID:24496182
- nop10 (NOP10 ribonucleoprotein homolog (yeast)): implicated, TAS (hi2578Tg) PMID:21921046
- zgc:113263 (zgc:113263): implicated via orthology, IEA based on Tinf2 (Mmu)
- gar1 (GAR1 ribonucleoprotein): implicated, TAS (zf303Tg) PMID:22299032
- dkc1 (dyskerin pseudouridine synthase 1): implicated, TAS (elu3) PMID:32554502; TAS (elu1) PMID:32554502; TAS PMID:22299032 | implicated via orthology, IEA based on DKC1 (Hsa)
- tp53 (tumor protein p53): implicated via orthology, IEA based on Trp53 (Mmu)
- tinf2 (TERF1 (TRF1)-interacting nuclear factor 2): implicated via orthology, IEA based on Tinf2 (Mmu)

Further genes annotated to more specific terms (6):
rtel1 parn nhp2 tert acd tyms
